# sodium

Organism: Homo sapiens
Source: Harmonizome dataset GeneRIF Biological Term Annotations
Set type: biological term
Association: gene-biological term associations from literature-supported statements describing functions of genes
Measurement: association by literature curation

Genes (241):
DLG1, NFKB1, KCNQ1, TRPM4, KCND3, GSTT1, ABCB11, HSD17B7, CACNA1I, JAK2, MFSD12, FGF12, CYP11B2, POLG, MICB, P2RX7, RANGRF, ZBTB16, VEGFA, SIK1, FXYD2, ORAI1, ADIPOQ, SLC5A6, SLC10A2,
SLC1A1, CFTR, PIK3CA, ESR1, KLK1, TRPC6, AGTR1, GCH1, SLC25A13, SLC1A2, ABCC1, SLC1A3, DAPK2, DAPK1, ATP12A, AQP2, NLRP3, TNFSF15, CYP21A2, CETP, SFTPB, CAV3, PTGS2, TP53, APP,
CDKN1B, BIRC5, TCAP, PPARA, OPRD1, SLC5A2, CACNA1H, STAT3, NME1, NPPA, CALM1, ABCB1, SCN10A, MCOLN2, HSPB2, CLCN1, CUL3, JUN, NPR3, DRD1, IGF1, PTPN3, PYCARD, CRTC2, SCLT1,
HSD11B2, KLHL3, CYP19A1, PPARG, SCNN1B, SLC34A2, SLC10A1, EGFR, DMD, ABCC4, GRK4, SLC5A8, SLC9A8, KCNE1, GNB3, NALCN, SCN11A, HDAC1, SCN1B, MICA, GPD1L, CA2, SCNN1G, GCGR, SOD2,
CXCL5, SORT1, AFP, PKP2, SNTA1, SCN3B, COQ2, SPINT2, SOD3, ADORA2A, SCN4A, HBG1, CREM, NR3C2, SLC22A5, ACSM3, PTEN, TSC22D3, SLC28A1, THAP1, MIR16-1, KCNH2, TRPA1, SLC5A5, IL6,
CYP3A5, GSK3B, DYT7, REN, TERT, EDNRA, UMOD, PSEN1, SCN9A, SGK1, DRD5, E2F1, TMPRSS3, NFE2L2, P2RX3, SCN5A, SLC6A4, SERPINF2, WNK4, SNCA, SLC4A10, SCN1A, ADRB1, MCOLN3, GJA1,
HMGB1, TPO, SLC12A3, IST1, SNCB, SLC12A1, SIX1, SFRP1, CHMP3, RAB4A, ADD1, SFRP2, RB1CC1, TNFRSF10B, ATP1A3, XPC, SLC4A4, CYP7A1, CACNA1G, AKT1, TOR1A, NEDD4, BCL2L11, MAPKAP1, HSD17B1,
ATP1A1, NOS1, SCN3A, PRKG2, TRPC3, VWF, CDKN1A, CASP8, AGT, MAPK13, MUC2, SCN2B, GSTM1, C2CD4A, NPPB, STIM1, HIF1A, DAXX, BRAF, CYBA, BPIFA1, ADM, SLC9A3, CTNNB1, HRAS,
TNFSF10, KCNJ2, LNPEP, CANX, ABCC5, GYPA, ACE, SCN4B, BCL6, NOS3, AVPR2, SCNN1A, PCSK6, FGF23, GABRG2, XRCC6, PARP1, SCNN1D, ULBP2, NDFIP2, BACE1, MYC, AGTR2, SCN8A, SCN2A,
CACNB2, MMP9, FGF13, ANK3, SLC26A4, CNKSR3, WNK1, NEDD4L, FOS, ATP4B, CFLAR, HPCA, SLC23A2, TNFRSF10A, PRSS8, WWP2
